Glucocorticoid deficiency with achalasia
Homo sapiens, Enrichr library DisGeNET

Set type: genes associated with a disease
Resource: https://www.disgenet.org

Genes (10):
AAAS FTH1 GMPPA KRT80 MC2R MRAP POMC RIMS2 TRAPPC11 TSHR
